spliceosomal complex assembly (GO:0000245)
Saccharomyces cerevisiae, YeastEnrichr library GO Biological Process 2018

Set type: genes annotated to a Gene Ontology biological process

Genes (19):
IST3, EXO84, CUS1, PRP11, MUD2, HSH155, SAD1, NAM8, PRP5, YSF3, RDS3, LUC7, CLF1, BRR1, CDC40, SKY1, RSE1, RIE1, PRP24
